# vestibular neuronitis

Organism: Homo sapiens
Source: Rat Genome Database disease ontology annotations
Evidence codes: IEP expression pattern

A inner ear infectious disease caused by a viral infection which involves inflammation of the vestibular nerve. It usually results as a complication of an upper respiratory infection. This causes sudden and severe vertigo, nausea and vomiting. Auditory symptoms are usually absent.

Genes annotated directly (1):
- CRP (C-reactive protein): disease progression, IEP PMID:14636287

Identifier: DOID:12683
Synonyms: Acute Peripheral Vestibulopathies; Acute Peripheral Vestibulopathy; Acute Vestibular Neuritis; Epidemic Neurolabyrinthitides; Epidemic Neurolabyrinthitis; Episodic Recurrent Vertigo
Parent terms: is a vestibulocochlear nerve disease; is a viral infectious disease
